GO term: plasma membrane pyruvate transport
Species: Arabidopsis thaliana
Database: Gene Ontology annotations
Description: The directed movement of pyruvate, 2-oxopropanoate, across a plasma membrane.
Identifier: GO:0006849
Parent terms: is a pyruvate transmembrane transport
Aspect: biological process
Evidence codes: IDA direct assay

Genes annotated directly (1):
- BASS2 (Sodium Bile acid symporter family): involved in, IDA PMID:21866161
